right superior vena cava
Mus musculus, Alliance of Genome Resources curated wild-type expression

Identifier: EMAPA:18419
Parent terms: part of superior vena cava
Aspect: anatomical structure

Genes expressed here (10):
- Acta2 (actin alpha 2, smooth muscle, aorta): (TS21, immunohistochemistry) PMID:12629673
- Vsnl1 (visinin-like 1): (TS22, RNA in situ) PMID:22138150
- Glmn (glomulin, FKBP associated protein): (TS22, RNA in situ) PMID:15053987
- Actc1 (actin, alpha, cardiac muscle 1): (TS22, knock-in reporter) PMID:25605943
- Atp2a2 (ATPase, Ca++ transporting, cardiac muscle, slow twitch 2): (TS21, immunohistochemistry) PMID:12629673
- Tbx5 (T-box 5): (TS21, RNA in situ) PMID:10373308
- Myl7 (myosin, light polypeptide 7, regulatory): (TS20, RNA in situ) PMID:10679931
- Gata6 (GATA binding protein 6): (TS21, RNA in situ) PMID:8660897
- Myl4 (myosin, light polypeptide 4): (TS20, RNA in situ) PMID:10679931
- Myh6 (myosin, heavy polypeptide 6, cardiac muscle, alpha): (TS20, RNA in situ) PMID:10679931
